ocular albinism with sensorineural deafness
Danio rerio, Alliance of Genome Resources disease annotations

An ocular albinism that is characterized by deafness and vestibular dysfunction and has material basis in digenic inheritance of a mutation in the transcription factor gene MITF on chromosome 3p13 and in the tyrosinase TYR gene on chromosome 11q14.3 that MITF regulates.

Identifier: DOID:0090100
Synonyms: autosomal recessive Waardenburg syndrome type 2, with ocular albinism; autosomal recessive Waardenburg syndrome type II, with ocular albinism; deafness and ocular albinism; digenic Waardenburg syndrome/albinism; digenic Waardenburg syndrome/ocular albinism; digenic Waardenburg syndrome type 2A with ocular albinism
Parent terms: is a ocular albinism 1; is a autosomal dominant disease; is a digenic disease; is a sensorineural hearing loss
Evidence codes: IEA electronic annotation

Associated genes (2):
- mitfa (melanocyte inducing transcription factor a): implicated via orthology, IEA based on Mitf (Mmu)
- mitfb (melanocyte inducing transcription factor b): implicated via orthology, IEA based on Mitf (Mmu)
